Set: protein stabilization
Species: Homo sapiens
Database: Harmonizome dataset GO Biological Process Annotations 2015
Description: Any process involved in maintaining the structure and integrity of a protein and preventing it from degradation or aggregation. (Gene Ontology, GO_0050821)
Link: http://amigo.geneontology.org/amigo/term/GO:0050821
Set type: biological process

Genes (95):
NAA16, ATP1B1, P3H1, PEX6, FBXW7, ZNF207, SOX4, CHP1, HCFC1, BAG6, AAK1, CPN2, ZSWIM7, USP2, CRTAP, NAPG, PIM2, CSN3, APOA1, CDC37, PTEN, CLU, UBE2B, COG3, VHL,
SMAD7, EP300, PPARGC1A, NAA15, MSX1, WIZ, TAF9B, SWSAP1, PINK1, GAPDH, AHSP, DSG1, TSC1, MORC3, SMO, GNAQ, NCKAP1, WNT10B, TCF3, SOX17, LAMP2, ATP1B3, C10orf90, PRKN, IFI30,
TSPAN1, CHEK2, TNIP2, GOLGA7, H1-5, STXBP4, STXBP1, CALR, PDCD10, A1CF, MDM4, GTPBP4, LAMP1, PIK3R1, MUL1, SMAD3, HPS4, FYRD1, COG7, PARK7, CREB1, MT3, ZBED3, PEX19, TESC,
HSPD1, WFS1, DNLZ, GPIHBP1, ATP1B2, CDC37L1, CREBL2, PRKCD, FLOT2, PPIB, STK3, TAF9, PLPP3, IFT46, STX12, BAG3, USP33, FLNA, USP13, ANK2
